Organism: Homo sapiens
Source: TFLink, small- and large-scale evidence

Targets (2):
STAT6 CASC3

Transcription factor: ZNF473 (zinc finger protein 473)
